Organism: Homo sapiens
Source: DGIdb

Targets (4):
- HDAC4 (histone deacetylase 4): TTD
- HDAC5 (histone deacetylase 5): TTD
- HDAC7 (histone deacetylase 7): TTD
- HDAC9 (histone deacetylase 9): TTD

Compound: PMID29671355-Compound-45a
